HOXA13
Homo sapiens, Harmonizome dataset Pathway Commons Protein-Protein Interactions

homeobox A13. In vertebrates, the genes encoding the class of transcription factors called homeobox genes are found in clusters named A, B, C, and D on four separate chromosomes. Expression of these proteins is spatially and temporally regulated during embryonic development. This gene is part of the A cluster on chromosome 7 and encodes a DNA-binding transcription factor which may regulate gene expression, morphogenesis, and differentiation. Expansion of a polyalanine tract in the encoded protein can cause hand-foot-uterus syndrome, also known as hand-foot-genital syndrome. [provided by RefSeq, Jul 2008] (NCBI Entrez Gene Database, 3209)

Link: http://www.ncbi.nlm.nih.gov/gene/3209
Set type: interacting protein
Association: protein-protein associations from low-throughput or high-throughput protein-protein interaction data
Measurement: association by data aggregation

Genes (7):
MEIS3 SMAD1 MEIS2 SMAD2 UBC MEIS1 SMAD5
